Organism: Rattus norvegicus
Source: Gene Ontology annotations
Aspect: biological process
Evidence codes: IEA electronic annotation; ISO sequence orthology

Genes annotated directly (3):
- Atg13 (autophagy related 13): involved in, ISO
- Gps2 (G protein pathway suppressor 2): involved in, ISO
- Ulk1 (unc-51 like autophagy activating kinase 1): involved in, ISO

Genes annotated directly: involved in, IEA; ISO (4):
- Ambra1 (autophagy and beclin 1 regulator 1)
- Sqstm1 (sequestosome 1)
- Atg14 (autophagy related 14)
- Becn1 (beclin 1)

GO term: response to mitochondrial depolarisation
Any process that results in a change in state or activity of a cell (in terms of movement, secretion, enzyme production, gene expression, etc.) in response to the depolarization of one or more mitochondria.
Identifier: GO:0098780
Parent terms: is a cellular response to stress
